Organism: Mus musculus
Source: miEAA, GO Annotations indirect mature

microRNAs (5):
mmu-miR-425-5p mmu-miR-297a-5p mmu-miR-26a-5p mmu-miR-340-5p mmu-let-7b-5p

microRNA set: meiotic chromosome movement towards spindle pole (GO:0016344)
